# pituitary gland development

Organism: Xenopus tropicalis
Source: Gene Ontology annotations
Aspect: biological process
Evidence codes: IBA biological aspect of ancestor

The progression of the pituitary gland over time from its initial formation until its mature state. The pituitary gland is an endocrine gland that secretes hormones that regulate many other glands.

Genes annotated directly (1):
- hesx1 (HESX homeobox 1): involved in, IBA

Identifier: GO:0021983
Parent terms: is a gland development; part of diencephalon development; part of endocrine system development
